minus-end kinesin complex
Aspergillus nidulans FGSC A4, Gene Ontology annotations

Any complex that includes a dimer of molecules from the kinesin superfamily and any associated proteins, and moves towards the minus end of a microtubule.

Identifier: GO:0005872
Parent terms: is a kinesin complex
Aspect: cellular component
Evidence codes: IEA electronic annotation

Genes annotated directly (1):
- klpA: part of, IEA
